Factor: AICDA (activation induced cytidine deaminase)
Species: Homo sapiens
Database: ChIP-Atlas target genes
Method: ChIP-seq peaks within 1 kb of the transcription start site, averaged over public experiments; at most 1,000 genes are listed

Genes ranked by mean peak score (99):
SCML1, GABRA2, POLR2J3, PASD1, MAX, SNX16, RAE1, NDUFAF3, DALRD3, CYSLTR2, CYBC1, LAMA5, KCNN3, POLL, DPCD, DFFB, CEP104, ATXN2L, TRPV3, LRRC14B, LRRC15, MRPL34, PPP1R15B, DBNDD1, MLLT1,
RAB4B, NUMBL, DEF8, ZMIZ2, RIMBP3C, RIMBP3B, ADORA2A, F2RL3, PFKM, USP17L5, USP17L30, USP17L29, USP17L28, USP17L27, USP17L26, USP17L25, USP17L24, GPER1, HTT, TNK2, ZNF335, FAM222B, LIMS2, SH3BP2, WNT10A,
RHOC, AR, H1-2, FAM163B, RBMS3, WDR74, NARS1, ZSWIM9, LIG1, HEATR3, PABPN1L, NUDT10, MAPKAPK3, TYW3, CRYZ, PRPF3, TMED1, RNASEH2C, TINAGL1, TLR9, ILF2, H3C3, PFKL, PAXBP1, YJU2,
ACBD4, LGR6, MAG, AMPD3, VPS4B, POLI, ARSG, HSH2D, ULK4, ZNF532, SMC1A, RIBC1, RAB11B, PHYHD1, KISS1, H4C3, WRAP73, IQSEC1, KDM3A, H4C11, INO80C, NUCKS1, MAP3K12, NANOG
